microRNA set: NOTCH2 intracellular domain regulates transcription
Species: Homo sapiens
Database: miEAA, miRPathDB Reactome mature

microRNAs (17):
hsa-miR-4760-5p, hsa-miR-30a-3p, hsa-miR-200b-3p, hsa-miR-664b-3p, hsa-miR-182-5p, hsa-miR-200c-3p, hsa-miR-499b-3p, hsa-miR-205-5p, hsa-miR-92a-3p, hsa-miR-9-3p, hsa-miR-6868-3p, hsa-miR-5696, hsa-miR-9-5p, hsa-miR-579-3p, hsa-miR-499a-3p, hsa-miR-429, hsa-miR-8061
